Organism: Homo sapiens
Source: Harmonizome dataset KEA Substrates of Kinases
Set type: kinase
Association: substrate-kinase associations from low-throughput or high-throughput phosphoproteomics data
Measurement: association by data aggregation

Genes (1):
- CDK11B (cyclin dependent kinase 11B)

Gene set: CDK11A
cyclin-dependent kinase 11A. This gene encodes a member of the p34Cdc2 protein kinase family. p34Cdc2 kinase family members are known to be essential for eukaryotic cell cycle control. This gene is in close proximity to CDC2L1, a nearly identical gene in the same chromosomal region. The gene loci including this gene, CDC2L1, as well as metalloprotease MMP21/22, consist of two identical, tandemly linked genomic regions, which are thought to be a part of the larger region that has been duplicated. This gene and CDC2L1 were shown to be deleted or altered frequently in neuroblastoma with amplified MYCN genes. The protein kinase encoded by this gene could be cleaved by caspases and was demonstrated to play roles in cell apoptosis. Many transcript variants encoding several different isoforms have been found for this gene, but the full-length nature of only two have been determined so far. [provided by RefSeq, Jul 2008] (NCBI Entrez Gene Database, 728642)
Link: http://www.ncbi.nlm.nih.gov/gene/728642
